Organism: Homo sapiens
Source: Enrichr library CM4AI U2OS Protein Localization Assemblies
Set type: subunits of a protein complex or assembly
Resource: https://cm4ai.org/

Genes (13):
- JUND (JunD proto-oncogene, AP-1 transcription factor subunit)
- BRCC3 (BRCA1/BRCA2-containing complex subunit 3)
- FOS (Fos proto-oncogene, AP-1 transcription factor subunit)
- CTR9 (CTR9 component of Paf1/RNA polymerase II complex)
- GDNF (glial cell derived neurotrophic factor)
- CREB5 (cAMP responsive element binding protein 5)
- NMD3 (NMD3 ribosome export adaptor)
- FOSL1 (FOS like 1, AP-1 transcription factor subunit)
- RNASEH2A (ribonuclease H2 subunit A)
- IRF2BP1 (interferon regulatory factor 2 binding protein 1)
- FOSL2 (FOS like 2, AP-1 transcription factor subunit)
- MAFK (MAF bZIP transcription factor K)
- JUN (Jun proto-oncogene, AP-1 transcription factor subunit)

Gene set: AP-1 TRANSCRIPTION FACTOR COMPLEX
